# TRANSPLATIN

Organism: Homo sapiens
Source: Harmonizome dataset DGIdb Drug Targets 2026
Set type: drug
Association: protein-drug associations by data aggregation and curation
Measurement: association by data aggregation

A diamminedichloroplatinum compound in which the two ammine ligands and two chloro ligands are oriented in a trans planar configuration around the central platinum ion. Unlike its cis-isomer, cisplatin, it does not exhibit any useful pharmacological effect and is toxic. (Chemical Entities of Biological Interest Ontology, CHEBI_35852)

Genes (7):
KAT2A, APEX1, FEN1, POLI, KDM4E, ALDH1A1, MAPT

Link: https://dgidb.org/results?searchType=drug&searchTerms=TRANSPLATIN
